Set: JK1 HAEMATOPOIETIC AND LYMPHOID TISSUE
Species: Homo sapiens
Database: Enrichr library Cancer Cell Line Encyclopedia
Set type: genes highly expressed in a cancer cell line relative to other lines
Resource: https://portals.broadinstitute.org/ccle/home

Genes (462):
MARCHF3, MARCHF8, ABCB10, ABCC13, ABCC4, ABHD5, ACHE, ACKR1, ACP3, ACSBG1, ACSL6, ACSM1, ACSM3, ADAMTS14, ADD2, ADGRE3, ADHFE1, ADIPOR1, AGER, AHSP, AKAP19, ALAD, ALAS2, AMHR2, AMT,
ANGPT2, ANK1, APOBEC2, APOC1, APOE, APRG1, AQP2, ARG1, ARRDC2, ART4, ASH2L, ATF7IP2, ATG14, ATG4A, ATOSB, ATP13A4, ATP1B2, ATP6V0A2, ATP7A, ATP7B, B4GALT3, BACH1, BBIP1, BRWD1-AS1, BSDC1,
BTK, C11orf21, C12orf76, CA1, CA8, CALCOCO1, CASS4, CAT, CBFA2T3, CCDC169, CCDC30, CCL23, CCNDBP1, CCR4, CCRL2, CD226, CD300A, CD36, CD84, CDC14A, CDKL1, CDKN2B, CFAP161, CFAP210, CFP,
CIRSR, CISH, CLCN3, CLCN4, CLEC1B, CLIC2, CLN8, CLUL1, CMTM5, COL23A1, CPA3, CPEB4, CPOX, CR1, CRB1, CREBRF, CSF2RB, CTNNBL1, CYP3A43, CYP7B1, D21S2088E, DCAF11, DCAF8, DCUN1D4, DEDD2,
DMTN, DNAJC6, DOK2, DRC7, DRD3, DUSP21, E2F4, EFCAB13, EGFL7, EMID1, ENPP3, EPB41, EPB42, EPOR, ERMAP, ERMN, ESPN, EVX1, EZH1, FAM124B, FAM20B, FAM30A, FAM53B, FAM81B, FAM89A,
FAXDC2, FBXO30, FBXO7, FCER1A, FCER1G, FECH, FLACC1, FLCN, FN3K, FOXO3, FOXO4, FREM1, FRYL, FURIN, GAB3, GAPT, GAPVD1, GATA1, GBGT1, GCC2, GCSAML, GFI1B, GGTA1P, GJA4, GMPR,
GP1BA, GP6, GP9, GPCPD1, GPR146, GPR34, GPR62, GRAP2, GTPBP1, GYPA, GYPB, GYPE, H2BC17, H4C1, H4C2, HAVCR2, HBB, HBBP1, HBD, HBE1, HBG2, HBM, HBQ1, HDC, HEMGN,
HEPACAM2, HERC1, HMBS, HPGDS, HPS1, HPSE2, HTRA2, HYAL3, IBA57, ICAM4, IDI2, IDO2, IL40, INKA1, IRX1, ITGA2B, ITGAM, ITGB1BP2, JADE1, JAK2, KCNH2, KEL, KIF25, KLF1, KLHDC8A,
KLHDC8B, KPLCE, KRTAP9-3, LAT, LDB1, LEPR, LINC00466, LINC00470, LINC00921, LOC100128071, LOC100128164, LOC100130357, LOC100130522, LOC100130950, LOC100505664, LOC100505686, LOC100505725, LOC100505828, LOC100505930, LOC100505976, LOC100506216, LOC100506226, LOC100506312, LOC100506462, LOC100507039,
LOC100507530, LOC100652765, LOC100653010, LOC200261, LOC282980, LOC284804, LOC286367, LOC388588, LOC728606, LOC81691, LTC4S, LY6G6F, LYL1, MACO1, MAN2A2, MARK3, MFAP3L, MLC1, MMRN1, MOB1B, MORC3, MPIG6B, MPP1, MPV17L, MRPS18C,
MS4A6A, MTHFR, MTMR3, MTMR4, MYCT1, MYL4, MYO1F, MYO1H, MYOM1, MYT1, N4BP2L2-IT2, NAA80, NARF, NATD1, NBAS, NCOA4, NFE2, NHLRC4, NIPSNAP3B, NME9, NPL, NPRL3, NR5A2, NT5M, NTRK1,
NUDT4, NUMBL, ODAD4, OR2B6, OR8G1, OSBP2, P2RX1, P2RY1, P2RY14, PABIR3, PANX2, PAQR9, PCNT, PCSK7, PDCL2, PEAR1, PECAM1, PF4, PGBD2, PGLYRP4, PHOSPHO1, PIGQ, PIK3R6, PIM1, PIP4K2A,
PISD, PITHD1, PKD2L2, PKLR, PLCB2, PLCL1, PLXNC1, PPOX, PPP1R15A, PPP2R5B, PRG2, PRKCQ, PRKY, PSME4, PSTPIP2, PTAFR, PTGS1, PTK2B, R3HDM4, RAB6B, RAP1GAP, RAPGEF2, RB1CC1, RBM38, RENBP,
RFESD, RGS18, RGS6, RHAG, RHCE, RHD, RILP, RIPOR3, RNF123, ROBO2, RORA, RSAD2, RSRP1, RUNDC3A, RUNX1T1, RYBP, SAMSN1, SCARF1, SDE2, SIGLEC10, SIGLEC17P, SIGLEC5, SIGLEC6, SLA2, SLAMF6,
SLC18A2, SLC25A21, SLC25A37, SLC25A42, SLC2A1, SLC30A1, SLC30A10, SLC36A1, SLC39A3, SLC39A8, SLC45A3, SLC4A1, SLC66A1LP, SLC6A19, SLC9B1, SMCO3, SMIM5, SNX22, SORBS1, SP6, SPAG5-AS1, SPTA1, SPTB, ST3GAL2, STAB1,
STAM, STARD8, STAT5A, STK11, STON2, STXBP5, SUCNR1, SVOPL, SWT1, TAFA4, TAL1, TANGO2, TBC1D12, TBC1D22B, TBCEL, TCP11L2, TDH, TEK, TENT5C, TERF2IP, TESPA1, TET3, TEX12, TFR2, THEMIS2,
THUMPD1, TIPE2, TLCD4, TLN1, TLR8-AS1, TMCC2, TMEM140, TMEM91, TMOD1, TMPRSS12, TNFSF9, TNS1, TP53BP2, TP53INP1, TPSAB1, TRAK2, TRANK1, TRDC, TREML2, TRHR, TRIM10, TRIM5, TRIM58, TRPC6, TSPAN32,
TSPO2, TTC13, TTTY10, TUBB1, TXN2, TYROBP, UBAC1, UBR2, UPF2, UROD, UROS, USP12, USP20, UTY, VCPIP1, VPS13D, WBP2, WDR26, WIPF3, XK, XPO7, YOD1, YPEL3, YPEL4, ZC3HAV1,
ZDHHC17, ZER1, ZFP57, ZFYVE1, ZFYVE27, ZKSCAN8, ZNF211, ZNF273, ZNF451, ZRANB1, ZSCAN1, ZSCAN4
